Organism: Caenorhabditis elegans
Source: WormEnrichr library Coexpression Predicted GO Biological Process 2018
Set type: genes predicted for the term from their co-expression with genes already linked to it

Genes (107):
- act-2 (Actin-2)
- immt-2 (MICOS complex subunit MIC60-2)
- pgap-1 (GPI inositol-deacylase)
- cpb-3 (Cytoplasmic polyadenylation element-binding protein 3)
- nasp-1 (Protein NASP homolog 1)
- F13B12.1 (IWS1-like protein)
- sun-1 (Sun domain-containing protein 1)
- eri-1 (3'-5' exonuclease eri-1)
- ergo-1 (Piwi domain-containing protein;Piwi-like protein ergo-1)
- glp-1 (glp-1/Notch intracellular domain)
- sep-1 (Separin homolog sep-1)
- czw-1 (Centromere/kinetochore protein zw10 homolog)
- npp-10 (Nuclear pore complex protein Nup98)
- slx-1 (Structure-specific endonuclease subunit SLX1 homolog)
- mtr-4 (mRNA transport homolog 4)
- rpn-5 (PCI domain-containing protein)
- aos-1 (SUMO-activating enzyme subunit aos-1)
- efl-1 (E2F/DP family winged-helix DNA-binding domain-containing protein)
- hsr-9 (Protein hsr-9)
- cdk-1 (Cyclin-dependent kinase 1)
- asb-1 (ATP synthase F(0) complex subunit B1, mitochondrial)
- lrr-1 (PIF1/LRR1 pleckstrin homology domain-containing protein)
- ari-1.4 (Ariadne domain-containing protein;RBR-type E3 ubiquitin transferase)
- snpc-1.2 (SNAPc (Small Nuclear RNA Activating Complex) homolog)
- npp-5 (Nuclear pore complex protein 5)
- imb-2 (Importin N-terminal domain-containing protein)
- K12D12.5 (RNase H domain-containing protein)
- T16G12.6 (Exportin-T)
- spd-5 (Spindle-defective protein 5)
- prp-31 (U4/U6 small nuclear ribonucleoprotein Prp31)
- msh-2 (DNA mismatch repair proteins mutS family domain-containing protein)
- rcor-1 (REST corepressor rcor-1)
- scc-1 (Sister chromatid cohesion protein 1)
- ufd-3 (PUL domain-containing protein;Ubiquitin fusion degradation protein 3 homolog)
- lex-1 (Tat-binding homolog 7)
- eri-5 (Protein kinase domain-containing protein;Tudor domain-containing protein)
- mre-11 (Double-strand break repair protein mre-11)
- cku-70 (Ku domain-containing protein)
- xpo-7 (Exportin-7)
- orc-1 (Origin recognition complex subunit 1)
- drp-1 (Dynamin-1-like protein drp-1)
- icp-1 (Inner centromere protein ARK-binding domain-containing protein)
- got-2.1 (Aspartate aminotransferase)
- aptf-3 (Transcription factor AP-2 C-terminal domain-containing protein)
- him-1 (Structural maintenance of chromosomes protein 1)
- him-3 (HORMA domain-containing protein)
- hira-1 (Protein HIRA;Protein HIRA-like C-terminal domain-containing protein)
- slc-17.2 (putative transporter slc-17.2)
- hop-1 (Presenilin hop-1)
- pold-1 (DNA polymerase delta catalytic subunit)
- ifet-1 (Translational repressor ifet-1)
- mcm-4 (DNA replication licensing factor mcm-4)
- gld-3 (Defective in germ line development protein 3)
- C17G10.1 (uS12 prolyl 3-hydroxylase)
- rnh-2 (Ribonuclease H2 subunit A)
- mcm-10 (Protein MCM10 homolog)
- tpp-2 (Tripeptidyl-peptidase 2)
- aspm-1 (Calponin-homology (CH) domain-containing protein)
- F56D2.2 (RBR-type E3 ubiquitin transferase)
- plk-1 (Serine/threonine-protein kinase plk-1)
- rod-1 (Kinetochore-associated protein rod-1)
- htp-3 (HORMA domain-containing protein)
- met-2 (Histone-lysine N-methyltransferase met-2)
- wee-1.3 (Membrane-associated tyrosine- and threonine-specific cdc2-inhibitory kinase wee-1.3)
- nasp-2 (Tetratricopeptide SHNi-TPR domain-containing protein)
- pole-1 (DNA polymerase epsilon catalytic subunit)
- cas-2 (C-CAP/cofactor C-like domain-containing protein)
- him-17 (High Incidence of Males (increased X chromosome loss))
- pash-1 (DRBM domain-containing protein)
- ima-1 (Importin subunit alpha-1)
- rad-50 (DNA repair protein rad-50;Zinc-hook domain-containing protein)
- coh-4 (Rad21/Rec8-like protein C-terminal eukaryotic domain-containing protein)
- F40F8.11 (NADAR domain-containing protein)
- ima-2 (Importin subunit alpha-2)
- mut-14 (RNA helicase)
- hcp-1 (HoloCentric chromosome binding Protein)
- rga-3 (Rho-GAP domain-containing protein)
- isw-1 (Chromatin-remodeling complex ATPase chain isw-1)
- drh-3 (Helicase ATP-binding domain-containing protein)
- mut-7 (Exonuclease mut-7)
- cep-1 (Transcription factor cep-1)
- orc-5 (Origin recognition complex subunit 5 C-terminal domain-containing protein)
- gpd-1 (Glyceraldehyde-3-phosphate dehydrogenase 1)
- sut-6 (FHA domain-containing protein)
- Y38A10A.7 (N-alpha-acetyltransferase 40)
- parg-1 (Poly(ADP-ribose) glycohydrolase 1;poly(ADP-ribose) glycohydrolase)
- zyg-12 (Zygote defective protein 12)
- mus-101 (BRCT domain-containing protein)
- rpn-9 (26S proteasome non-ATPase regulatory subunit 13)
- rad-51 (DNA repair protein RAD51 homolog)
- npp-14 (Nuclear pore complex protein 14)
- spt-16 (FACT complex subunit spt-16)
- apc-1 (Anaphase-promoting complex subunit 1)
- usip-1 (U6 snRNA-specific terminal uridylyltransferase)
- tim-1 (Protein timeless homolog)
- zen-4 (Kinesin-like protein)
- F52B5.2 (Protein kinase domain-containing protein)
- pam-1 (Puromycin-sensitive aminopeptidase)
- rnr-1 (Ribonucleoside-diphosphate reductase large subunit)
- npp-15 (Nuclear pore complex protein 15)
- npp-19 (Nucleoporin NUP35)
- npp-6 (NUP160 middle TPR domain-containing protein)
- tbcd-1 (Tubulin-specific chaperone D)
- hcf-1 (Host cell factor homolog hcf-1)
- nrde-4 (ANK_REP_REGION domain-containing protein)
- rpt-2 (putative 26S proteasome regulatory subunit 4)
- zwl-1 (Protein zwilch homolog)

Gene set: positive regulation of helicase activity (GO:0051096)
